# SERPINB5

Organism: Homo sapiens
Source: Harmonizome dataset MSigDB Cancer Gene Co-expression Modules
Set type: co-expressed gene
Association: gene-gene associations by co-expression of genes across collections of microarray samples
Measurement: gene expression by microarray or RNA-seq

serpin peptidase inhibitor, clade B (ovalbumin), member 5.  (NCBI Entrez Gene Database, 5268)

Genes (28):
- AHNAK2 (AHNAK nucleoprotein 2)
- ALDH1A3 (aldehyde dehydrogenase 1 family member A3)
- ANXA3 (annexin A3)
- ANXA8 (annexin A8)
- AREG (amphiregulin)
- CDH3 (cadherin 3)
- CLCA2 (chloride channel accessory 2)
- COL17A1 (collagen type XVII alpha 1 chain)
- F3 (coagulation factor III, tissue factor)
- FERMT1 (FERM domain containing kindlin 1)
- FGFBP1 (fibroblast growth factor binding protein 1)
- GJB3 (gap junction protein beta 3)
- GJB5 (gap junction protein beta 5)
- GPR87 (G protein-coupled receptor 87)
- KRT17 (keratin 17)
- KRT19 (keratin 19)
- KRT5 (keratin 5)
- LAMA3 (laminin subunit alpha 3)
- LAMB3 (laminin subunit beta 3)
- LAMC2 (laminin subunit gamma 2)
- PERP (p53 apoptosis effector related to PMP22)
- PTHLH (parathyroid hormone like hormone)
- S100A14 (S100 calcium binding protein A14)
- S100A2 (S100 calcium binding protein A2)
- SERPINB5 (serpin family B member 5)
- SFN (stratifin)
- TP63 (tumor protein p63)
- UPP1 (uridine phosphorylase 1)

Link: http://www.broadinstitute.org/gsea/msigdb/cards/GNF2_SERPINB5
